Disease: intellectual developmental disorder, autosomal dominant 72
Species: Homo sapiens
Database: GenCC gene-disease validity submissions
Identifier: MONDO:0957397

Genes (1):
- SRRM2 (serine/arginine repetitive matrix 2): definitive (autosomal dominant, Ambry Genetics); strong (autosomal dominant, Labcorp Genetics (formerly Invitae)) PMID:35567594; strong (autosomal dominant, PanelApp Australia) PMID:33057194; definitive (autosomal dominant, G2P) PMID:33057194 PMID:35567594; 1 more
